dermis
Mus musculus, Alliance of Genome Resources curated wild-type expression

Identifier: EMAPA:17527
Parent terms: part of skin; part of integument
Child terms with annotated genes: physiological umbilical hernia dermis (10); limb dermis (20); dermis papillary layer (9); dermis reticular layer (3); dermis connective tissue (8); tail dermis (1)
Aspect: anatomical structure

Genes expressed here (296):
- Abhd5: (TS27, western) PMID:27725204
- Ackr1: (TS22, immunohistochemistry) PMID:11444905
- Acp5: (TS26, immunohistochemistry) PMID:10853965
- Acvrl1: (TS28, knock-in reporter)
- Adamts10: (TS25, knock-in reporter) PMID:30201140
- Adamts17: (TS24, RNA in situ) PMID:41034152
- Adamts20: (TS22, RNA in situ) PMID:12925592; (TS21, RNA in situ) PMID:12925592; 3 more
- Adamts4: (TS28, knock-in reporter)
- Adamts5: (TS28, knock-in reporter)
- Adamtsl2: (TS25, immunohistochemistry) PMID:17509843; (TS25, RNA in situ) PMID:17509843
- Adgrb2: (TS28, knock-in reporter)
- Adgre1: (TS28, immunohistochemistry) PMID:9560474; (TS24, immunohistochemistry) PMID:9560474; 1 more
- Adgre5: (TS28, knock-in reporter)
- Adipor2: (TS28, knock-in reporter)
- Aebp1 (AE binding protein 1): (TS24, immunohistochemistry) PMID:15749083; (TS23, immunohistochemistry) PMID:11438679; 1 more
- Amelx: (TS26, immunohistochemistry) PMID:19097165
- Angptl4: (TS23, RNA in situ) PMID:21267068
- Ano10: (TS26, RNA in situ) PMID:19059364
- Ano6: (TS26, RNA in situ) PMID:19059364
- Apcdd1: (TS20, RNA in situ) PMID:22115758
- Arhgef18: (TS26, RT-PCR) PMID:21081122
- Arhgef19: (TS26, RT-PCR) PMID:20643356
- Aspn: (TS22, RNA in situ) PMID:11152695; (TS26, RNA in situ) PMID:11152695
- Atoh8: (TS20, knock-in reporter) PMID:25578518
- Atp8a1: (TS28, knock-in reporter)
- Axl: (TS28, knock-in reporter)
- B3galt2: (TS28, knock-in reporter)
- Bcl11a: (TS24, immunohistochemistry) PMID:29044125; (TS22, immunohistochemistry) PMID:29044125; 1 more
- Bcl11b: (TS26, immunohistochemistry) PMID:17631058; (TS22, immunohistochemistry) PMID:17631058; 1 more
- Bmp1: (TS24, RNA in situ) PMID:8174772
- Bmp2: (TS20, knock-in reporter) PMID:29198724
- Bmp4: (TS23, RNA in situ) PMID:10431242; (TS20, RNA in situ) PMID:12434331; 5 more
- Boc: (TS22, RNA in situ) PMID:11891987; (TS24, RNA in situ) PMID:11891987; 2 more
- Cacna1c: (TS28, knock-in reporter)
- Calca: (TS28, immunohistochemistry) PMID:1317267
- Casp3: (TS26, immunohistochemistry) PMID:16316411
- Ccl17: (TS26, RT-PCR) PMID:19414552
- Ccl22: (TS26, RT-PCR) PMID:19414552
- Cd248: (TS28, immunohistochemistry) PMID:16965941; (TS22, knock-in reporter) PMID:21402174; 3 more
- Cdh11: (TS21, RNA in situ) PMID:9675053
- Cdo1: (TS22, RNA in situ) PMID:26119969
- Ceacam1: (TS26, RNA in situ) PMID:2133556; (TS23, RNA in situ) PMID:2133556; 3 more
- Cebpa: (TS27, immunohistochemistry) PMID:18328085; (TS26, immunohistochemistry) PMID:18328085
- Clec10a: (TS27, immunohistochemistry) PMID:9613827; (TS22, immunohistochemistry) PMID:9613827; 3 more
- Clmn: (TS20, northern) PMID:11386753; (TS21, northern) PMID:11386753
- Cma1: (TS26, RNA in situ) PMID:16777228
- Col12a1: (TS20, immunohistochemistry) PMID:8334298; (TS27, immunohistochemistry) PMID:8334298; 1 more
- Col1a1: (TS20, RNA in situ) PMID:8785585; (TS27, RNA in situ) PMID:17024418; 1 more
- Col1a2: (TS20, RNA in situ) PMID:8785585; (TS25, RNA in situ) PMID:8785585
- Col27a1: (TS22, RNA in situ) PMID:17331945; (TS22, immunohistochemistry) PMID:17331945
- Col28a1: (TS28, immunohistochemistry) PMID:20830809
- Col3a1 (collagen, type III, alpha 1): (TS20, RNA in situ) PMID:8785585
- Col5a1: (TS22, RNA in situ) PMID:17024418; (TS27, RNA in situ) PMID:17024418; 2 more
- Col6a1: (TS22, immunohistochemistry) PMID:8806434; (TS22, immunohistochemistry) PMID:17334655; 5 more
- Col6a2: (TS22, immunohistochemistry) PMID:8806434; (TS20, immunohistochemistry) PMID:8806434; 1 more
- Col6a3: (TS22, immunohistochemistry) PMID:8806434; (TS25, immunohistochemistry) PMID:24563484; 2 more
- Col7a1: (TS23, immunohistochemistry) PMID:9151677; (TS27, immunohistochemistry) PMID:24232570
- Corin: (TS25, RNA in situ) PMID:18057101; (TS24, RNA in situ) PMID:18057101; 1 more
- Cpa6: (TS22, RNA in situ) PMID:15950771
- Cped1: (TS23, RNA in situ) PMID:21267068
- Crabp1: (TS23, immunohistochemistry) PMID:18805411; (TS22, RNA in situ) PMID:1966045; 3 more
- Crabp2: (TS21, RNA in situ) PMID:1333403
- Crebbp: (TS26, immunohistochemistry) PMID:10610021
- Crtap: (TS24, immunohistochemistry) PMID:10429950
- Csnk2a1: (TS26, RNA in situ) PMID:8184654; (TS26, immunohistochemistry) PMID:8184654
- Csnk2b: (TS26, immunohistochemistry) PMID:8184654; (TS26, RNA in situ) PMID:8184654
- Ctf2: (TS22, RNA in situ) PMID:15051883
- Cthrc1: (TS28, immunohistochemistry) PMID:16678498
- Ctnna1: (TS23, immunohistochemistry) PMID:8821035
- Ctnna2: (TS23, RNA in situ) PMID:21267068
- Ctnnb1: (TS23, immunohistochemistry) PMID:8821035
- Cwc25: (TS23, RNA in situ) PMID:21267068
- Cxcl14: (TS24, RNA in situ) PMID:23727298
- Cyp11a1: (TS22, RNA in situ) PMID:7476982
- Cyp26b1: (TS26, RNA in situ) PMID:11744378
- Dach1: (TS23, RNA in situ) PMID:21267068
- Dcn: (TS24, RNA in situ) PMID:7961765
- Dct (dopachrome tautomerase): (TS26, immunohistochemistry) PMID:18632629; (TS28, immunohistochemistry) PMID:18632629; 3 more
- Dgat1: (TS27, RT-PCR) PMID:14668353
- Dgat2: (TS27, RT-PCR) PMID:14668353
- Dkk1: (TS23, RNA in situ) PMID:16730481; (TS25, RNA in situ) PMID:16730481; 1 more
- Dll1: (TS23, knock-in reporter) PMID:10473134; (TS21, knock-in reporter) PMID:10473134
- Dnm3os: (TS23, knock-in reporter) PMID:18985749
- Efemp2: (TS28, knock-in reporter)
- Egfl6: (TS23, RNA in situ) PMID:21267068; (TS22, RNA in situ) PMID:11044626; 1 more
- Egfr: (TS24, immunohistochemistry) PMID:36737797; (TS22, immunohistochemistry) PMID:17960183; 2 more
- Emcn: (TS21, immunohistochemistry) PMID:34174014; (TS22, immunohistochemistry) PMID:34174014
- Ep300: (TS26, immunohistochemistry) PMID:10610021
- Epb41l1: (TS23, RNA in situ) PMID:21267068
- Erg: (TS23, RNA in situ) PMID:10704859; (TS25, RNA in situ) PMID:10704859; 1 more
- Esrra: (TS28, knock-in reporter)
- F2rl1: (TS26, RT-PCR) PMID:19414552
- Fabp4 (fatty acid binding protein 4, adipocyte): (TS26, RT-PCR) PMID:23555789; (TS24, immunohistochemistry) PMID:23555789; 3 more
- Fgf22: (TS24, RNA in situ) PMID:12837279; (TS28, RNA in situ) PMID:12837279
- Fgf7: (TS22, RNA in situ) PMID:7655084; (TS24, RNA in situ) PMID:8186145; 1 more
- Fgfbp1: (TS25, RNA in situ) PMID:9178765; (TS21, RNA in situ) PMID:9178765
- Fgfr1: (TS22, RNA in situ) PMID:1667382; (TS24, RNA in situ) PMID:1315677
- Fgfr2: (TS22, RNA in situ) PMID:8393815
- Fn1: (TS27, immunohistochemistry) PMID:9151677; (TS26, RT-PCR) PMID:21081122; 7 more
- Fndc1 (fibronectin type III domain containing 1): (TS23, RNA in situ) PMID:21267068
- Fras1: (TS27, immunohistochemistry) PMID:24232570; (TS23, RT-PCR) PMID:16880404; 1 more
- Frem1: (TS22, immunohistochemistry) PMID:17240369; (TS23, RT-PCR) PMID:16880404
- Frem2: (TS23, RT-PCR) PMID:16880404
- Fzd1 (frizzled class receptor 1): (TS28, knock-in reporter); (TS22, RNA in situ) PMID:15245425
- Fzd10: (TS22, RNA in situ) PMID:15245425; (TS26, RNA in situ) PMID:15245425; 1 more
- Fzd2: (TS22, RNA in situ) PMID:15245425
- Gdnf: (TS23, RNA in situ) PMID:8854889
- Gja1: (TS23, RNA in situ) PMID:14613311
- Golim4: (TS21, immunohistochemistry) PMID:34174014
- Gpx2: (TS23, RNA in situ) PMID:21323725
- Gpx7: (TS23, RNA in situ) PMID:21267068
- Grb14: (TS22, immunohistochemistry) PMID:39343875
- Grb7: (TS22, immunohistochemistry) PMID:39343875
- Grem2: (TS22, knock-in reporter) PMID:9639362; (TS23, knock-in reporter) PMID:9639362; 1 more
- Grk5: (TS28, knock-in reporter)
- Grn: (TS23, RNA in situ) PMID:12889069; (TS24, RNA in situ) PMID:12889069
- Gsk3b: (TS28, knock-in reporter)
- Gtf2i (general transcription factor II I): (TS24, immunohistochemistry) PMID:20642858; (TS23, immunohistochemistry) PMID:20642858
- H2-M2: (TS28, immunohistochemistry) PMID:33542915
- Has1: (TS25, immunohistochemistry) PMID:24057227
- Has2: (TS25, immunohistochemistry) PMID:24057227
- Has3: (TS25, immunohistochemistry) PMID:24057227
- Hhip: (TS23, RNA in situ) PMID:34353359
- Hlx: (TS20, RNA in situ) PMID:24764455
- Hmcn1: (TS22, RNA in situ) PMID:34504132; (TS27, immunohistochemistry) PMID:34504132; 5 more
- Hmgn1: (TS27, immunohistochemistry) PMID:19303948
- Hoxc8: (TS26, RNA in situ) PMID:7779685
- Hsp90b1: (TS23, RNA in situ) PMID:21267068
- Hspg2: (TS21, RNA in situ) PMID:9337134; (TS25, immunohistochemistry) PMID:9337134; 1 more
- Htra1: (TS20, RNA in situ) PMID:14973287
- Icam1: (TS26, immunohistochemistry) PMID:19414552; (TS26, RT-PCR) PMID:19414552
- Id1: (TS20, RNA in situ) PMID:8405673
- Ift27: (TS26, RT-PCR) PMID:26023097; (TS26, RNA in situ) PMID:26023097
- Igf1r: (TS27, immunohistochemistry) PMID:14513355
- Igf2r: (TS25, RNA in situ) PMID:1319896
- Il11ra2: (TS23, RNA in situ) PMID:7813775
- Il1b: (TS26, RT-PCR) PMID:19414552
- Il1rl1: (TS26, immunohistochemistry) PMID:7883081; (TS26, RNA in situ) PMID:7883081
- Il7 (interleukin 7): (TS28, knock-in reporter) PMID:22786774
- Irx1: (TS21, RNA in situ) PMID:11520674; (TS21, RNA in situ) PMID:11714685; 1 more
- Irx2: (TS21, RNA in situ) PMID:11520674
- Irx3: (TS21, RNA in situ) PMID:11520674
- Irx5: (TS21, RNA in situ) PMID:11520674
- Itgb4 (integrin beta 4): (TS23, immunohistochemistry) PMID:25016959
- Kit (Kit proto-oncogene receptor tyrosine kinase): (TS22, immunohistochemistry) PMID:1712289; (TS22, immunohistochemistry) PMID:26438843; 7 more
- Kitl: (TS23, RNA in situ) PMID:1714375; (TS21, RNA in situ) PMID:1714375
- Klf13: (TS22, immunohistochemistry) PMID:17053787
- Krt14: (TS28, immunohistochemistry) PMID:27693698; (TS27, immunohistochemistry) PMID:18805411; 2 more
- Krt18 (keratin 18): (TS25, immunohistochemistry) PMID:27693698; (TS28, immunohistochemistry) PMID:27693698
- Krt5: (TS25, immunohistochemistry) PMID:27693698; (TS28, immunohistochemistry) PMID:27693698
- Krt8: (TS28, immunohistochemistry) PMID:27693698; (TS25, immunohistochemistry) PMID:27693698
- Lama2 (laminin, alpha 2): (TS25, RNA in situ) PMID:8719886; (TS22, RNA in situ) PMID:8719886
- Lama3: (TS23, RT-PCR) PMID:16880404
- Lamb1: (TS28, immunohistochemistry) PMID:7898049; (TS22, immunohistochemistry) PMID:7898049
- Lamb3: (TS22, immunohistochemistry) PMID:7898049; (TS28, immunohistochemistry) PMID:7898049
- Lats2: (TS28, knock-in reporter)
- Lef1: (TS24, immunohistochemistry) PMID:23652796; (TS21, immunohistochemistry) PMID:23029304
- Lgr5 (leucine rich repeat containing G protein coupled receptor 5): (TS24, RNA in situ) PMID:24680895; (TS24, knock-in reporter) PMID:24680895
- Lhx2: (TS24, immunohistochemistry) PMID:22115758; (TS26, immunohistochemistry) PMID:22115758; 2 more
- Limk2 (LIM domain kinase 2): (TS28, immunohistochemistry) PMID:16399995
- Lmbr1l (limb region 1 like): (TS28, knock-in reporter)
- Lmna: (TS23, immunohistochemistry) PMID:2680424
- Lmx1b: (TS28, RNA in situ) PMID:36641754
- Lrrc32: (TS20, RNA in situ) PMID:8840187
- Lum: (TS23, RNA in situ) PMID:9606218; (TS23, RNA in situ) PMID:21267068
- Lyve1: (TS20, immunohistochemistry) PMID:16502417; (TS26, immunohistochemistry) PMID:23850867; 4 more
- Maob (monoamine oxidase B): (TS23, RNA in situ) PMID:21267068; (TS26, RNA in situ) PMID:12900932
- Map3k1: (TS23, knock-in reporter) PMID:23201579
- Mapkapk2: (TS28, knock-in reporter)
- Mdk: (TS24, immunohistochemistry) PMID:7867507; (TS22, immunohistochemistry) PMID:7867507
- Mir206: (TS21, RNA in situ) PMID:23733266; (TS20, RNA in situ) PMID:23733266
- Mir291a: (TS23, RNA in situ) PMID:21267068
- Mir291b: (TS23, RNA in situ) PMID:21267068
- Mitf: (TS24, RNA in situ) PMID:9510032
- Mki67: (TS26, immunohistochemistry) PMID:17631058; (TS27, immunohistochemistry) PMID:18805411; 6 more
- Mlana: (TS28, immunohistochemistry) PMID:25340345
- Mmp16: (TS28, knock-in reporter)
- Mmp17 (matrix metallopeptidase 17): (TS28, knock-in reporter)
- Mmp2: (TS28, RNA in situ) PMID:1373140
- Mmp9: (TS25, immunohistochemistry) PMID:28068897
- Mrc1 (mannose receptor, C type 1): (TS21, immunohistochemistry) PMID:9560474; (TS24, immunohistochemistry) PMID:9560474; 1 more
- Msi1: (TS22, immunohistochemistry) PMID:16400011
- Mtdh: (TS26, immunohistochemistry) PMID:20736086; (TS20, immunohistochemistry) PMID:20736086; 2 more
- Mtf2: (TS24, RNA in situ) PMID:17266133; (TS22, RNA in situ) PMID:17266133
- Mtmr1: (TS28, knock-in reporter)
- Mtmr2: (TS28, knock-in reporter)
- Mup4: (TS23, RNA in situ) PMID:21267068
- Musk: (TS22, RNA in situ) PMID:7624144
- Mxd4: (TS25, RNA in situ) PMID:8521822
- Myc: (TS20, immunohistochemistry) PMID:18039967
- Nav2 (neuron navigator 2): (TS23, RNA in situ) PMID:15158073
- Ncam1: (TS21, immunohistochemistry) PMID:9226036; (TS21, immunohistochemistry) PMID:7544943; 10 more
- Ndel1: (TS25, immunohistochemistry) PMID:21844209
- Nefm: (TS26, immunohistochemistry) PMID:33542915; (TS27, immunohistochemistry) PMID:33542915; 1 more
- Nes: (TS20, immunohistochemistry) PMID:27105606; (TS24, immunohistochemistry) PMID:34124060; 1 more
- Nf1: (TS21, immunohistochemistry) PMID:8314000
- Nid1: (TS27, immunohistochemistry) PMID:9151677
- Npas3: (TS20, RNA in situ) PMID:10534623
- Nr3c1: (TS26, immunohistochemistry) PMID:28650975
- Nrg1 (neuregulin 1): (TS22, RNA in situ) PMID:8095334; (TS21, immunohistochemistry) PMID:17960183
- Nrp2 (neuropilin 2): (TS22, immunohistochemistry) PMID:34174014; (TS21, immunohistochemistry) PMID:34174014
- Ntf3: (TS25, knock-in reporter) PMID:8982156
- Nusap1: (TS28, immunohistochemistry) PMID:20807801
- Ostm1: (TS28, RNA in situ) PMID:12627228
- Pafah1b1: (TS25, immunohistochemistry) PMID:21844209
- Palld: (TS22, RNA in situ) PMID:18924229
- Pax3: (TS26, immunohistochemistry) PMID:16316407; (TS20, immunohistochemistry) PMID:16316407
- Pdgfra: (TS22, RNA in situ) PMID:9142500; (TS22, immunohistochemistry) PMID:25884589; 4 more
- Pdgfrb: (TS24, RNA in situ) PMID:8018985
- Pdpn (podoplanin): (TS28, immunohistochemistry) PMID:23850867
- Pecam1: (TS20, immunohistochemistry) PMID:16502417; (TS28, immunohistochemistry) PMID:23850867; 3 more
- Phf6: (TS23, RNA in situ) PMID:17698420
- Pkd1: (TS26, RNA in situ) PMID:10213389
- Pkdcc: (TS22, knock-in reporter) PMID:19465597
- Plpp3 (phospholipid phosphatase 3): (TS20, RNA in situ) PMID:19123136; (TS20, knock-in reporter) PMID:19123136
- Pomc: (TS21, RNA in situ) PMID:29316344
- Postn: (TS21, immunohistochemistry) PMID:20531985; (TS25, RNA in situ) PMID:20531985; 4 more
- Ppm1f: (TS28, knock-in reporter)
- Ppm1g: (TS28, knock-in reporter)
- Prdm1: (TS21, immunohistochemistry) PMID:12204275
- Prkn: (TS24, immunohistochemistry) PMID:11675120
- Prox1: (TS20, immunohistochemistry) PMID:16502417; (TS23, knock-in reporter) PMID:10499794; 6 more
- Prrx1: (TS27, immunohistochemistry) PMID:31278164
- Prss12: (TS28, knock-in reporter)
- Prss34: (TS24, immunohistochemistry) PMID:18757743
- Ptch1: (TS23, RNA in situ) PMID:34353359
- Ptch2: (TS28, knock-in reporter)
- Ptges3: (TS26, immunohistochemistry) PMID:28650975
- Pth1r: (TS24, RNA in situ) PMID:12586782; (TS23, RNA in situ) PMID:7524627; 2 more
- Pthlh: (TS20, RNA in situ) PMID:8840192
- Ptn: (TS24, immunohistochemistry) PMID:7867507
- Ptpn23: (TS24, knock-in reporter) PMID:19378249
- Ptprc: (TS20, immunohistochemistry) PMID:16502417; (TS21, immunohistochemistry) PMID:16502417
- Qsox1: (TS24, immunohistochemistry) PMID:18034316; (TS21, immunohistochemistry) PMID:18034316; 1 more
- Rarg: (TS22, RNA in situ) PMID:1966045
- Rela: (TS26, immunohistochemistry) PMID:11567019
- Rnaseh2a: (TS21, immunohistochemistry) PMID:22579044
- Rnaseh2b: (TS21, immunohistochemistry) PMID:22579044
- Rnaseh2c: (TS21, immunohistochemistry) PMID:22579044
- Ror2: (TS20, knock-in reporter) PMID:10700181; (TS28, immunohistochemistry) PMID:23850867
- Rpl29: (TS26, RNA in situ) PMID:10964519
- Rspo1: (TS22, RNA in situ) PMID:17041600; (TS20, RNA in situ) PMID:17041600
- Rtn1 (reticulon 1): (TS26, immunohistochemistry) PMID:33542915
- Scara5: (TS28, immunohistochemistry) PMID:23499552
- Sdc1: (TS21, immunohistochemistry) PMID:22115758; (TS21, immunohistochemistry) PMID:19427408; 1 more
- Sdcbp: (TS24, immunohistochemistry) PMID:23180153; (TS22, immunohistochemistry) PMID:23180153; 1 more
- Sebox: (TS27, RNA in situ) PMID:10922053
- Sema6c: (TS28, knock-in reporter)
- Septin8: (TS23, RNA in situ) PMID:21267068
- Sfi1: (TS23, RNA in situ) PMID:21267068
- Sim1: (TS24, RNA in situ) PMID:8812055; (TS20, RNA in situ) PMID:8812055
- Slc22a3: (TS23, RNA in situ) PMID:21267068
- Slc9a6: (TS28, knock-in reporter)
- Slitrk6: (TS23, RNA in situ) PMID:21267068
- Smad2: (TS21, immunohistochemistry) PMID:28700594; (TS22, immunohistochemistry) PMID:28700594
- Smarcad1: (TS26, RNA in situ) PMID:1489724; (TS23, RNA in situ) PMID:1489724
- Smoc2 (SPARC related modular calcium binding 2): (TS28, western) PMID:18582461; (TS28, immunohistochemistry) PMID:18582461
- Snai1: (TS23, immunohistochemistry) PMID:16568079
- Snai2: (TS20, immunohistochemistry) PMID:20147965
- Sox10: (TS24, knock-in reporter) PMID:23333945
- Sox18: (TS20, RNA in situ) PMID:22115758
- Sox2: (TS26, immunohistochemistry) PMID:23948231
- Sparc: (TS27, RNA in situ) PMID:2440898
- Stx19: (TS26, RNA in situ) PMID:16420529; (TS24, RNA in situ) PMID:16420529; 1 more
- Supv3l1: (TS28, knock-in reporter) PMID:19937380
- Tal1: (TS21, immunohistochemistry) PMID:8118024; (TS23, immunohistochemistry) PMID:8118024
- Tbx15: (TS23, RNA in situ) PMID:21267068
- Tcf12 (transcription factor 12): (TS22, RNA in situ) PMID:36330928; (TS24, RNA in situ) PMID:36330928
- Tcf3: (TS24, RNA in situ) PMID:36330928; (TS22, RNA in situ) PMID:36330928
- Tcf4: (TS22, RNA in situ) PMID:36330928; (TS24, RNA in situ) PMID:36330928
- Tcf7l1: (TS28, immunohistochemistry) PMID:11731231
- Tcf7l2: (TS28, immunohistochemistry) PMID:11731231
- Tgfb1: (TS26, immunohistochemistry) PMID:27665369; (TS23, immunohistochemistry) PMID:3320058; 3 more
- Tgfb2: (TS23, immunohistochemistry) PMID:1955457; (TS22, RNA in situ) PMID:28700594; 2 more
- Tgfbi: (TS23, RNA in situ) PMID:10913330
- Tgfbr1: (TS28, knock-in reporter)
- Tgfbr2: (TS22, RNA in situ) PMID:8119124; (TS23, RNA in situ) PMID:8541216
- Thbs2: (TS23, immunohistochemistry) PMID:9705966; (TS28, immunohistochemistry) PMID:9705966
- Thsd4: (TS24, immunohistochemistry) PMID:19940141
- Thy1: (TS23, RNA in situ) PMID:21267068
- Tle4: (TS22, RNA in situ) PMID:8892234
- Tmem132c: (TS23, RNA in situ) PMID:21267068
- Tnc: (TS21, immunohistochemistry) PMID:22115758; (TS20, immunohistochemistry) PMID:22115758
- Tnf: (TS26, RT-PCR) PMID:19414552
- Tpsab1: (TS26, RNA in situ) PMID:16777228
- Tpsb2: (TS26, RNA in situ) PMID:16777228
- Trmt10c: (TS23, RNA in situ) PMID:21267068
- Trp63: (TS27, immunohistochemistry) PMID:19303948
- Trps1: (TS20, immunohistochemistry) PMID:22115758; (TS26, RT-PCR) PMID:23555789; 15 more
- Tsku: (TS24, knock-in reporter) PMID:22995554; (TS22, knock-in reporter) PMID:22995554; 2 more
- Twist2: (TS23, RNA in situ) PMID:21267068; (TS25, RNA in situ) PMID:7589808; 1 more
- Vwa2: (TS27, immunohistochemistry) PMID:24232570
- Wls: (TS21, immunohistochemistry) PMID:23029304
- Wnt11: (TS22, RNA in situ) PMID:11520664
- Wnt5a: (TS26, RNA in situ) PMID:11520664; (TS23, immunohistochemistry) PMID:23029304; 3 more
- Zfp64: (TS26, RNA in situ) PMID:18430783; (TS26, immunohistochemistry) PMID:18430783

Further genes annotated to more specific terms (28):
Matn2, Hoxa13, Fgf10, Fap, Dipk2a, Eif2b1, Matn1, Pcna, Atp6v1b1, Serpinb1b, Sox21, Ccn2, Serpinb2, Axin2, Fzd6, Erc2, Timp2, Mfap2, Pde11a, Pde8b, Prr5l, Cdon, Wif1, Nutf2, Akr1c6,
Matn4, Notch1, Eln
